benzyloxycarbonyl-leucyl-glutamyl-histidyl-aspartic acid fluoromethyl ketone
Homo sapiens, Harmonizome dataset CTD Gene-Chemical Interactions

Link: http://ctdbase.org/detail.go?type=chem&acc=C403754
Set type: chemical
Association: gene-chemical associations by manual literature curation
Measurement: association by literature curation

Genes (11):
BID, CASP3, CASP6, CASP7, CASP8, CASP9, FASLG, PARP1, PRKCD, SOD2, TNFSF10
